Gene list: GOLGA4
Species: Homo sapiens
Database: Enrichr library BioPlex 2017
Set type: proteins that physically interact with the named protein or belong to its complex
Resource: http://bioplex.hms.harvard.edu/

Genes (13):
- RALBP1 (ralA binding protein 1)
- NOL11 (nucleolar protein 11)
- ATP5MC3 (ATP synthase membrane subunit c locus 3)
- LIMD1 (LIM domain containing 1)
- SMYD2 (SET and MYND domain containing 2)
- EXOC1 (exocyst complex component 1)
- BMP1 (bone morphogenetic protein 1)
- NECAB2 (N-terminal EF-hand calcium binding protein 2)
- WASHC3 (WASH complex subunit 3)
- TKT (transketolase)
- UBR7 (ubiquitin protein ligase E3 component n-recognin 7)
- ZER1 (zyg-11 related cell cycle regulator)
- UTP4 (UTP4 small subunit processome component)
